microRNA set: LINC00624
Species: Homo sapiens
Database: miEAA, NPInter mature

microRNAs (3):
hsa-miR-382-5p, hsa-miR-493-5p, hsa-miR-376c-3p
